Organism: Homo sapiens
Source: miEAA, GO Annotations indirect mature

microRNAs (957):
hsa-let-7a-5p, hsa-let-7b-5p, hsa-let-7c-3p, hsa-let-7c-5p, hsa-let-7d-5p, hsa-let-7e-5p, hsa-let-7f-5p, hsa-let-7g-3p, hsa-let-7g-5p, hsa-let-7i-5p, hsa-miR-1-3p, hsa-miR-1-5p, hsa-miR-100-3p, hsa-miR-100-5p, hsa-miR-101-3p, hsa-miR-103a-2-5p, hsa-miR-103a-3p, hsa-miR-106a-5p, hsa-miR-106b-5p, hsa-miR-107, hsa-miR-10a-5p, hsa-miR-10b-5p, hsa-miR-1179, hsa-miR-1180-3p, hsa-miR-1180-5p,
hsa-miR-1183, hsa-miR-1185-1-3p, hsa-miR-1185-2-3p, hsa-miR-1185-5p, hsa-miR-1207-5p, hsa-miR-122-3p, hsa-miR-122-5p, hsa-miR-1224-5p, hsa-miR-1225-3p, hsa-miR-1226-3p, hsa-miR-1226-5p, hsa-miR-1227-3p, hsa-miR-1228-3p, hsa-miR-122b-5p, hsa-miR-1231, hsa-miR-1233-5p, hsa-miR-1236-3p, hsa-miR-1237-3p, hsa-miR-1237-5p, hsa-miR-1238-3p, hsa-miR-124-3p, hsa-miR-1243, hsa-miR-1245b-3p, hsa-miR-1245b-5p, hsa-miR-1247-3p,
hsa-miR-1249-5p, hsa-miR-1251-5p, hsa-miR-1252-3p, hsa-miR-1253, hsa-miR-1257, hsa-miR-125a-5p, hsa-miR-125b-5p, hsa-miR-126-3p, hsa-miR-126-5p, hsa-miR-1261, hsa-miR-1266-5p, hsa-miR-127-5p, hsa-miR-1270, hsa-miR-1273h-5p, hsa-miR-1275, hsa-miR-1276, hsa-miR-1277-5p, hsa-miR-1279, hsa-miR-128-3p, hsa-miR-1281, hsa-miR-1285-3p, hsa-miR-1287-3p, hsa-miR-129-1-3p, hsa-miR-129-2-3p, hsa-miR-1292-3p,
hsa-miR-1293, hsa-miR-1294, hsa-miR-1296-3p, hsa-miR-1298-5p, hsa-miR-1301-3p, hsa-miR-1304-3p, hsa-miR-1304-5p, hsa-miR-1305, hsa-miR-1306-5p, hsa-miR-1307-3p, hsa-miR-130a-3p, hsa-miR-130b-3p, hsa-miR-132-3p, hsa-miR-1321, hsa-miR-1323, hsa-miR-1324, hsa-miR-133a-3p, hsa-miR-133b, hsa-miR-1343-3p, hsa-miR-1343-5p, hsa-miR-135b-3p, hsa-miR-135b-5p, hsa-miR-137-3p, hsa-miR-138-1-3p, hsa-miR-140-3p,
hsa-miR-142-3p, hsa-miR-142-5p, hsa-miR-145-5p, hsa-miR-1468-3p, hsa-miR-146a-3p, hsa-miR-146a-5p, hsa-miR-146b-5p, hsa-miR-147a, hsa-miR-148a-5p, hsa-miR-148b-3p, hsa-miR-149-3p, hsa-miR-149-5p, hsa-miR-150-5p, hsa-miR-155-5p, hsa-miR-15a-5p, hsa-miR-15b-5p, hsa-miR-16-5p, hsa-miR-17-3p, hsa-miR-17-5p, hsa-miR-181a-5p, hsa-miR-181b-5p, hsa-miR-181c-5p, hsa-miR-181d-3p, hsa-miR-181d-5p, hsa-miR-182-5p,
hsa-miR-1825, hsa-miR-1827, hsa-miR-183-5p, hsa-miR-185-3p, hsa-miR-185-5p, hsa-miR-186-3p, hsa-miR-186-5p, hsa-miR-187-3p, hsa-miR-187-5p, hsa-miR-18a-3p, hsa-miR-18b-3p, hsa-miR-1908-5p, hsa-miR-1909-3p, hsa-miR-190a-3p, hsa-miR-1910-5p, hsa-miR-1911-3p, hsa-miR-1914-3p, hsa-miR-1915-3p, hsa-miR-1915-5p, hsa-miR-192-3p, hsa-miR-192-5p, hsa-miR-193b-3p, hsa-miR-194-5p, hsa-miR-195-5p, hsa-miR-196a-3p,
hsa-miR-196a-5p, hsa-miR-197-3p, hsa-miR-197-5p, hsa-miR-1976, hsa-miR-199a-3p, hsa-miR-199a-5p, hsa-miR-199b-3p, hsa-miR-199b-5p, hsa-miR-19a-3p, hsa-miR-19a-5p, hsa-miR-19b-1-5p, hsa-miR-19b-2-5p, hsa-miR-19b-3p, hsa-miR-200c-3p, hsa-miR-202-3p, hsa-miR-203a-3p, hsa-miR-204-5p, hsa-miR-205-3p, hsa-miR-206, hsa-miR-208a-5p, hsa-miR-208b-5p, hsa-miR-20a-5p, hsa-miR-20b-3p, hsa-miR-20b-5p, hsa-miR-21-5p,
hsa-miR-211-5p, hsa-miR-2113, hsa-miR-2114-5p, hsa-miR-212-3p, hsa-miR-214-3p, hsa-miR-214-5p, hsa-miR-216a-5p, hsa-miR-216b-3p, hsa-miR-218-5p, hsa-miR-219a-1-3p, hsa-miR-22-3p, hsa-miR-221-3p, hsa-miR-221-5p, hsa-miR-222-3p, hsa-miR-222-5p, hsa-miR-223-3p, hsa-miR-223-5p, hsa-miR-224-5p, hsa-miR-2276-3p, hsa-miR-2276-5p, hsa-miR-2278, hsa-miR-23a-3p, hsa-miR-24-3p, hsa-miR-2467-5p, hsa-miR-25-3p,
hsa-miR-2682-3p, hsa-miR-26b-5p, hsa-miR-27a-3p, hsa-miR-27b-3p, hsa-miR-27b-5p, hsa-miR-28-5p, hsa-miR-298, hsa-miR-29a-5p, hsa-miR-29b-3p, hsa-miR-301a-3p, hsa-miR-301b-3p, hsa-miR-302a-3p, hsa-miR-302b-3p, hsa-miR-302c-3p, hsa-miR-302d-3p, hsa-miR-302e, hsa-miR-3074-3p, hsa-miR-30a-3p, hsa-miR-30a-5p, hsa-miR-30b-3p, hsa-miR-30b-5p, hsa-miR-30c-5p, hsa-miR-30d-3p, hsa-miR-30d-5p, hsa-miR-30e-3p,
hsa-miR-30e-5p, hsa-miR-31-5p, hsa-miR-3116, hsa-miR-3121-5p, hsa-miR-3124-3p, hsa-miR-3127-5p, hsa-miR-3129-5p, hsa-miR-3132, hsa-miR-3133, hsa-miR-3135a, hsa-miR-3135b, hsa-miR-3139, hsa-miR-3140-3p, hsa-miR-3141, hsa-miR-3142, hsa-miR-3148, hsa-miR-3150b-3p, hsa-miR-3157-3p, hsa-miR-3160-3p, hsa-miR-3161, hsa-miR-3162-3p, hsa-miR-3163, hsa-miR-3166, hsa-miR-3171, hsa-miR-3175,
hsa-miR-3176, hsa-miR-3177-5p, hsa-miR-3179, hsa-miR-3180, hsa-miR-3180-3p, hsa-miR-3183, hsa-miR-3184-5p, hsa-miR-3185, hsa-miR-3187-5p, hsa-miR-3188, hsa-miR-3190-5p, hsa-miR-3191-5p, hsa-miR-3196, hsa-miR-32-5p, hsa-miR-3200-3p, hsa-miR-3201, hsa-miR-320a-3p, hsa-miR-320b, hsa-miR-320c, hsa-miR-320d, hsa-miR-329-3p, hsa-miR-331-3p, hsa-miR-335-3p, hsa-miR-335-5p, hsa-miR-338-5p,
hsa-miR-339-5p, hsa-miR-33a-5p, hsa-miR-33b-5p, hsa-miR-340-5p, hsa-miR-342-3p, hsa-miR-342-5p, hsa-miR-34a-3p, hsa-miR-34a-5p, hsa-miR-34b-5p, hsa-miR-34c-5p, hsa-miR-3529-3p, hsa-miR-3529-5p, hsa-miR-3606-3p, hsa-miR-3609, hsa-miR-361-3p, hsa-miR-3611, hsa-miR-3613-3p, hsa-miR-3614-5p, hsa-miR-3617-3p, hsa-miR-3619-5p, hsa-miR-362-3p, hsa-miR-362-5p, hsa-miR-3622a-5p, hsa-miR-3622b-5p, hsa-miR-363-5p,
hsa-miR-3646, hsa-miR-3650, hsa-miR-3659, hsa-miR-3662, hsa-miR-3664-3p, hsa-miR-3666, hsa-miR-3679-5p, hsa-miR-3680-3p, hsa-miR-3688-3p, hsa-miR-3689a-3p, hsa-miR-3689a-5p, hsa-miR-3689b-3p, hsa-miR-3689b-5p, hsa-miR-3689c, hsa-miR-3689e, hsa-miR-3689f, hsa-miR-3691-3p, hsa-miR-3692-3p, hsa-miR-371a-5p, hsa-miR-371b-5p, hsa-miR-372-3p, hsa-miR-372-5p, hsa-miR-373-3p, hsa-miR-373-5p, hsa-miR-374b-5p,
hsa-miR-375-3p, hsa-miR-377-5p, hsa-miR-379-5p, hsa-miR-382-5p, hsa-miR-3914, hsa-miR-3915, hsa-miR-3918, hsa-miR-3922-3p, hsa-miR-3922-5p, hsa-miR-3924, hsa-miR-3926, hsa-miR-3927-3p, hsa-miR-3928-3p, hsa-miR-3929, hsa-miR-3935, hsa-miR-3941, hsa-miR-3973, hsa-miR-3974, hsa-miR-3975, hsa-miR-3978, hsa-miR-410-3p, hsa-miR-412-3p, hsa-miR-423-3p, hsa-miR-423-5p, hsa-miR-424-5p,
hsa-miR-4251, hsa-miR-4252, hsa-miR-4257, hsa-miR-4259, hsa-miR-4270, hsa-miR-4271, hsa-miR-4277, hsa-miR-4279, hsa-miR-4282, hsa-miR-4284, hsa-miR-4286, hsa-miR-4287, hsa-miR-4290, hsa-miR-4291, hsa-miR-4293, hsa-miR-4295, hsa-miR-4297, hsa-miR-4300, hsa-miR-4302, hsa-miR-4303, hsa-miR-4310, hsa-miR-4311, hsa-miR-4312, hsa-miR-4316, hsa-miR-4323,
hsa-miR-4328, hsa-miR-4329, hsa-miR-433-3p, hsa-miR-4421, hsa-miR-4423-3p, hsa-miR-4423-5p, hsa-miR-4424, hsa-miR-4426, hsa-miR-4428, hsa-miR-4429, hsa-miR-4433a-3p, hsa-miR-4436b-3p, hsa-miR-4438, hsa-miR-4441, hsa-miR-4444, hsa-miR-4447, hsa-miR-4458, hsa-miR-4463, hsa-miR-4466, hsa-miR-4468, hsa-miR-4469, hsa-miR-4472, hsa-miR-4474-5p, hsa-miR-4475, hsa-miR-4476,
hsa-miR-4478, hsa-miR-448, hsa-miR-4480, hsa-miR-4481, hsa-miR-4482-3p, hsa-miR-4483, hsa-miR-4487, hsa-miR-4488, hsa-miR-4490, hsa-miR-4495, hsa-miR-4497, hsa-miR-449a, hsa-miR-449b-5p, hsa-miR-4500, hsa-miR-4501, hsa-miR-4502, hsa-miR-4504, hsa-miR-4506, hsa-miR-4509, hsa-miR-450b-3p, hsa-miR-450b-5p, hsa-miR-4510, hsa-miR-4511, hsa-miR-4512, hsa-miR-4514,
hsa-miR-4517, hsa-miR-4518, hsa-miR-4519, hsa-miR-452-3p, hsa-miR-4524b-3p, hsa-miR-4525, hsa-miR-4530, hsa-miR-4533, hsa-miR-4534, hsa-miR-4539, hsa-miR-454-3p, hsa-miR-455-3p, hsa-miR-455-5p, hsa-miR-4632-5p, hsa-miR-4633-5p, hsa-miR-4638-5p, hsa-miR-4639-3p, hsa-miR-4640-5p, hsa-miR-4645-5p, hsa-miR-4647, hsa-miR-4649-3p, hsa-miR-4650-3p, hsa-miR-4651, hsa-miR-4652-3p, hsa-miR-4659a-3p,
hsa-miR-4659b-3p, hsa-miR-4662b, hsa-miR-4664-5p, hsa-miR-4665-5p, hsa-miR-4666a-3p, hsa-miR-4667-3p, hsa-miR-4668-3p, hsa-miR-4668-5p, hsa-miR-4672, hsa-miR-4673, hsa-miR-4676-5p, hsa-miR-4679, hsa-miR-4680-5p, hsa-miR-4683, hsa-miR-4685-3p, hsa-miR-4685-5p, hsa-miR-4689, hsa-miR-4691-5p, hsa-miR-4692, hsa-miR-4693-3p, hsa-miR-4695-5p, hsa-miR-4697-5p, hsa-miR-4699-3p, hsa-miR-4700-3p, hsa-miR-4701-5p,
hsa-miR-4706, hsa-miR-4708-3p, hsa-miR-4710, hsa-miR-4711-3p, hsa-miR-4713-3p, hsa-miR-4713-5p, hsa-miR-4716-3p, hsa-miR-4722-5p, hsa-miR-4723-3p, hsa-miR-4723-5p, hsa-miR-4725-3p, hsa-miR-4726-3p, hsa-miR-4726-5p, hsa-miR-4727-3p, hsa-miR-4727-5p, hsa-miR-4728-5p, hsa-miR-4731-5p, hsa-miR-4733-3p, hsa-miR-4733-5p, hsa-miR-4735-5p, hsa-miR-4739, hsa-miR-4743-3p, hsa-miR-4745-5p, hsa-miR-4747-3p, hsa-miR-4749-5p,
hsa-miR-4756-5p, hsa-miR-4757-5p, hsa-miR-4761-5p, hsa-miR-4763-3p, hsa-miR-4766-5p, hsa-miR-4767, hsa-miR-4768-3p, hsa-miR-4768-5p, hsa-miR-4769-3p, hsa-miR-4772-3p, hsa-miR-4774-5p, hsa-miR-4775, hsa-miR-4778-3p, hsa-miR-4779, hsa-miR-4781-5p, hsa-miR-4784, hsa-miR-4786-3p, hsa-miR-4789-3p, hsa-miR-4789-5p, hsa-miR-4790-3p, hsa-miR-4791, hsa-miR-4793-3p, hsa-miR-4796-3p, hsa-miR-4797-5p, hsa-miR-4799-5p,
hsa-miR-484, hsa-miR-485-5p, hsa-miR-486-3p, hsa-miR-486-5p, hsa-miR-488-5p, hsa-miR-489-3p, hsa-miR-491-3p, hsa-miR-494-3p, hsa-miR-495-5p, hsa-miR-496, hsa-miR-497-3p, hsa-miR-497-5p, hsa-miR-498-5p, hsa-miR-5000-5p, hsa-miR-5001-3p, hsa-miR-5002-5p, hsa-miR-5004-3p, hsa-miR-5008-5p, hsa-miR-5009-3p, hsa-miR-500a-5p, hsa-miR-500b-5p, hsa-miR-501-3p, hsa-miR-501-5p, hsa-miR-5010-3p, hsa-miR-5010-5p,
hsa-miR-5011-5p, hsa-miR-502-3p, hsa-miR-503-5p, hsa-miR-5047, hsa-miR-505-5p, hsa-miR-507, hsa-miR-508-5p, hsa-miR-5089-3p, hsa-miR-5089-5p, hsa-miR-510-3p, hsa-miR-510-5p, hsa-miR-511-3p, hsa-miR-511-5p, hsa-miR-512-3p, hsa-miR-513a-3p, hsa-miR-513a-5p, hsa-miR-513c-3p, hsa-miR-515-5p, hsa-miR-516a-5p, hsa-miR-5186, hsa-miR-5189-3p, hsa-miR-5189-5p, hsa-miR-518f-3p, hsa-miR-5192, hsa-miR-5193,
hsa-miR-5194, hsa-miR-5195-5p, hsa-miR-5197-3p, hsa-miR-5197-5p, hsa-miR-519a-3p, hsa-miR-519b-3p, hsa-miR-519c-3p, hsa-miR-519d-3p, hsa-miR-519d-5p, hsa-miR-519e-5p, hsa-miR-520a-3p, hsa-miR-520b-3p, hsa-miR-520c-3p, hsa-miR-520d-3p, hsa-miR-520d-5p, hsa-miR-520e-3p, hsa-miR-520g-3p, hsa-miR-520h, hsa-miR-523-3p, hsa-miR-524-5p, hsa-miR-526b-3p, hsa-miR-532-5p, hsa-miR-541-5p, hsa-miR-544a, hsa-miR-545-3p,
hsa-miR-548a-3p, hsa-miR-548aa, hsa-miR-548ac, hsa-miR-548ah-5p, hsa-miR-548aj-5p, hsa-miR-548ap-3p, hsa-miR-548ar-3p, hsa-miR-548as-3p, hsa-miR-548at-3p, hsa-miR-548au-3p, hsa-miR-548aw, hsa-miR-548ay-3p, hsa-miR-548az-3p, hsa-miR-548az-5p, hsa-miR-548b-3p, hsa-miR-548bb-3p, hsa-miR-548c-3p, hsa-miR-548d-3p, hsa-miR-548e-3p, hsa-miR-548f-3p, hsa-miR-548f-5p, hsa-miR-548g-5p, hsa-miR-548h-3p, hsa-miR-548m, hsa-miR-548o-3p,
hsa-miR-548t-3p, hsa-miR-548t-5p, hsa-miR-548v, hsa-miR-548x-5p, hsa-miR-548z, hsa-miR-549a-3p, hsa-miR-550b-2-5p, hsa-miR-551b-5p, hsa-miR-552-5p, hsa-miR-556-5p, hsa-miR-557, hsa-miR-5571-5p, hsa-miR-5581-5p, hsa-miR-5582-3p, hsa-miR-5582-5p, hsa-miR-5584-5p, hsa-miR-5586-3p, hsa-miR-5588-3p, hsa-miR-5589-5p, hsa-miR-5590-3p, hsa-miR-5591-3p, hsa-miR-5591-5p, hsa-miR-561-3p, hsa-miR-561-5p, hsa-miR-568,
hsa-miR-5681a, hsa-miR-5683, hsa-miR-5684, hsa-miR-569, hsa-miR-5690, hsa-miR-5692a, hsa-miR-5693, hsa-miR-5695, hsa-miR-5698, hsa-miR-5699-3p, hsa-miR-5699-5p, hsa-miR-571, hsa-miR-574-5p, hsa-miR-575, hsa-miR-577, hsa-miR-578, hsa-miR-580-3p, hsa-miR-582-3p, hsa-miR-583, hsa-miR-584-3p, hsa-miR-588, hsa-miR-589-5p, hsa-miR-590-3p, hsa-miR-593-5p, hsa-miR-595,
hsa-miR-596, hsa-miR-599, hsa-miR-603, hsa-miR-605-5p, hsa-miR-6069, hsa-miR-607, hsa-miR-6072, hsa-miR-6074, hsa-miR-6077, hsa-miR-608, hsa-miR-6083, hsa-miR-6086, hsa-miR-6089, hsa-miR-6090, hsa-miR-612, hsa-miR-6124, hsa-miR-6127, hsa-miR-6129, hsa-miR-6130, hsa-miR-6132, hsa-miR-6133, hsa-miR-615-3p, hsa-miR-616-5p, hsa-miR-6165, hsa-miR-617,
hsa-miR-618, hsa-miR-619-5p, hsa-miR-620, hsa-miR-624-3p, hsa-miR-625-5p, hsa-miR-627-3p, hsa-miR-629-3p, hsa-miR-637, hsa-miR-638, hsa-miR-642a-5p, hsa-miR-646, hsa-miR-647, hsa-miR-648, hsa-miR-6499-3p, hsa-miR-6500-3p, hsa-miR-6504-3p, hsa-miR-6505-3p, hsa-miR-6506-5p, hsa-miR-6507-3p, hsa-miR-6508-3p, hsa-miR-651-3p, hsa-miR-6510-5p, hsa-miR-6512-3p, hsa-miR-6513-3p, hsa-miR-6514-3p,
hsa-miR-6515-3p, hsa-miR-6516-5p, hsa-miR-656-5p, hsa-miR-658, hsa-miR-660-3p, hsa-miR-660-5p, hsa-miR-661, hsa-miR-663a, hsa-miR-664a-3p, hsa-miR-665, hsa-miR-670-3p, hsa-miR-671-5p, hsa-miR-6715a-3p, hsa-miR-6716-3p, hsa-miR-6720-3p, hsa-miR-6720-5p, hsa-miR-6721-5p, hsa-miR-6722-3p, hsa-miR-6726-5p, hsa-miR-6728-3p, hsa-miR-6729-3p, hsa-miR-6731-5p, hsa-miR-6732-5p, hsa-miR-6734-3p, hsa-miR-6734-5p,
hsa-miR-6735-5p, hsa-miR-6737-5p, hsa-miR-6738-3p, hsa-miR-6738-5p, hsa-miR-6740-3p, hsa-miR-6741-3p, hsa-miR-6741-5p, hsa-miR-6742-3p, hsa-miR-6744-3p, hsa-miR-6744-5p, hsa-miR-6745, hsa-miR-6746-5p, hsa-miR-6747-5p, hsa-miR-6748-5p, hsa-miR-6749-3p, hsa-miR-675-5p, hsa-miR-6751-5p, hsa-miR-6752-3p, hsa-miR-6752-5p, hsa-miR-6753-5p, hsa-miR-6754-5p, hsa-miR-6755-5p, hsa-miR-6756-5p, hsa-miR-6758-5p, hsa-miR-6760-5p,
hsa-miR-6761-5p, hsa-miR-6764-5p, hsa-miR-6765-3p, hsa-miR-6765-5p, hsa-miR-6766-5p, hsa-miR-6768-5p, hsa-miR-6769a-3p, hsa-miR-6769a-5p, hsa-miR-6769b-3p, hsa-miR-6769b-5p, hsa-miR-6771-3p, hsa-miR-6771-5p, hsa-miR-6776-3p, hsa-miR-6776-5p, hsa-miR-6777-5p, hsa-miR-6778-5p, hsa-miR-6779-3p, hsa-miR-6779-5p, hsa-miR-6780a-3p, hsa-miR-6780a-5p, hsa-miR-6780b-5p, hsa-miR-6781-3p, hsa-miR-6781-5p, hsa-miR-6782-5p, hsa-miR-6783-3p,
hsa-miR-6783-5p, hsa-miR-6785-5p, hsa-miR-6786-5p, hsa-miR-6787-5p, hsa-miR-6792-3p, hsa-miR-6793-3p, hsa-miR-6794-3p, hsa-miR-6794-5p, hsa-miR-6795-3p, hsa-miR-6797-5p, hsa-miR-6799-5p, hsa-miR-6800-5p, hsa-miR-6801-5p, hsa-miR-6803-5p, hsa-miR-6804-5p, hsa-miR-6806-5p, hsa-miR-6807-5p, hsa-miR-6808-5p, hsa-miR-6809-3p, hsa-miR-6811-3p, hsa-miR-6812-5p, hsa-miR-6816-3p, hsa-miR-6816-5p, hsa-miR-6817-3p, hsa-miR-6817-5p,
hsa-miR-6818-5p, hsa-miR-6819-3p, hsa-miR-6819-5p, hsa-miR-6822-3p, hsa-miR-6825-5p, hsa-miR-6826-3p, hsa-miR-6826-5p, hsa-miR-6827-5p, hsa-miR-6828-5p, hsa-miR-6830-3p, hsa-miR-6830-5p, hsa-miR-6831-5p, hsa-miR-6832-3p, hsa-miR-6833-3p, hsa-miR-6834-5p, hsa-miR-6836-5p, hsa-miR-6837-5p, hsa-miR-6838-3p, hsa-miR-6838-5p, hsa-miR-6840-3p, hsa-miR-6842-5p, hsa-miR-6845-3p, hsa-miR-6846-5p, hsa-miR-6847-5p, hsa-miR-6848-5p,
hsa-miR-6849-3p, hsa-miR-6850-3p, hsa-miR-6851-3p, hsa-miR-6852-5p, hsa-miR-6853-5p, hsa-miR-6856-3p, hsa-miR-6856-5p, hsa-miR-6858-5p, hsa-miR-6860, hsa-miR-6861-5p, hsa-miR-6867-3p, hsa-miR-6868-5p, hsa-miR-6870-5p, hsa-miR-6871-5p, hsa-miR-6873-3p, hsa-miR-6875-3p, hsa-miR-6876-5p, hsa-miR-6877-3p, hsa-miR-6878-3p, hsa-miR-6878-5p, hsa-miR-6879-5p, hsa-miR-6880-3p, hsa-miR-6881-3p, hsa-miR-6883-5p, hsa-miR-6884-3p,
hsa-miR-6884-5p, hsa-miR-6886-3p, hsa-miR-6887-3p, hsa-miR-6888-5p, hsa-miR-6889-5p, hsa-miR-6890-3p, hsa-miR-6891-3p, hsa-miR-6893-5p, hsa-miR-6894-5p, hsa-miR-7-5p, hsa-miR-708-5p, hsa-miR-7106-3p, hsa-miR-7106-5p, hsa-miR-7109-5p, hsa-miR-7110-3p, hsa-miR-7110-5p, hsa-miR-7111-3p, hsa-miR-7111-5p, hsa-miR-7113-3p, hsa-miR-7113-5p, hsa-miR-7114-3p, hsa-miR-7151-3p, hsa-miR-7152-3p, hsa-miR-7153-5p, hsa-miR-7154-3p,
hsa-miR-7154-5p, hsa-miR-7155-5p, hsa-miR-7156-3p, hsa-miR-7157-5p, hsa-miR-7160-5p, hsa-miR-744-3p, hsa-miR-744-5p, hsa-miR-759, hsa-miR-760, hsa-miR-761, hsa-miR-765, hsa-miR-766-3p, hsa-miR-766-5p, hsa-miR-769-3p, hsa-miR-769-5p, hsa-miR-7703, hsa-miR-7705, hsa-miR-7843-3p, hsa-miR-7843-5p, hsa-miR-7845-5p, hsa-miR-7847-3p, hsa-miR-7977, hsa-miR-8055, hsa-miR-8057, hsa-miR-8060,
hsa-miR-8063, hsa-miR-8070, hsa-miR-8073, hsa-miR-8075, hsa-miR-8085, hsa-miR-8485, hsa-miR-873-5p, hsa-miR-874-3p, hsa-miR-874-5p, hsa-miR-875-3p, hsa-miR-877-3p, hsa-miR-888-5p, hsa-miR-891a-5p, hsa-miR-891b, hsa-miR-892c-3p, hsa-miR-892c-5p, hsa-miR-9-3p, hsa-miR-9-5p, hsa-miR-920, hsa-miR-922, hsa-miR-92a-2-5p, hsa-miR-92a-3p, hsa-miR-92b-3p, hsa-miR-93-5p, hsa-miR-936,
hsa-miR-938, hsa-miR-939-3p, hsa-miR-939-5p, hsa-miR-940, hsa-miR-942-5p, hsa-miR-944, hsa-miR-98-5p

microRNA set: intracellular calcium ion homeostasis (GO:0006874)
